DIF dechlorinase activity
Dictyostelium discoideum, Gene Ontology annotations

Catalysis of the reaction: 1-[(3,5-dichloro-2,6-dihydroxy-4-methoxy)phenyl]hexan-1-one = 1-[(3-chloro-2,6-dihydroxy-4-methoxy)phenyl]hexan-1-one + Cl-.

Identifier: GO:0099085
Synonyms: 1-(3,5-dichloro-2,6-dihydroxy-4-methoxyphenyl)hexan-1-one 3(5)-dechlorinase activity; 1-[(3,5-dichloro-2,6-dihydroxy-4-methoxy)phenyl]hexan-1-one 3(5)-dechlorinase activity; DIF-1 3(5)-dechlorinase activity; DIF-1 dechlorinase activity; differentiation-inducing factor 1 dechlorinase activity; differentiation-inducing factor dechlorinase activity
Parent terms: is a carbon-halide lyase activity
Aspect: molecular function
Evidence codes: IDA direct assay

Genes annotated directly (1):
- DDB_G0293840 (hypothetical protein): enables, IDA PMID:1521542; IDA PMID:22035794
